Detrusor Smooth Muscle Cell Of ureter - Ureter
Homo sapiens, Enrichr library HuBMAP ASCTplusB augmented 2022

Set type: marker genes of a cell type
Resource: https://hubmapconsortium.github.io/ccf-asct-reporter/

Genes (101):
DES, RP11-270B14.1, RP11-270C12.3, RP11-270F18.2, RP11-270L13.1, RP11-270M14.1, RP11-271C24.3, RP11-271K11.1, RP11-271K11.5, RP11-271K11.6, RP11-272G22.1, RP11-272G22.2, RP11-272G22.3, RP11-272J7.6, RP11-272L13.2, RP11-272L13.4, RP11-272M24.2, RP11-272P10.3, RP11-273P3.1, RP11-274B18.3, RP11-274B21.1, RP11-274B21.12, RP11-274B21.13, RP11-274B21.2, RP11-274B21.3,
RP11-274B21.4, RP11-274B21.5, RP11-274E6.1, RP11-274E7.1, RP11-274E7.2, RP11-274J15.2, RP11-281B1.2, RP11-281H11.2, RP11-281J9.1, RP11-281O15.2, RP11-281O15.5, RP11-281O15.7, RP11-281P11.1, RP11-282M16.1, RP11-282M24.1, RP11-283C24.2, RP11-284B18.3, RP11-284H12.1, RP11-284L19.1, RP11-285A15.1, RP11-285M22.2, RP11-286B5.1, RP11-286H14.1, RP11-286H14.2, RP11-286H14.4,
RP11-286N22.8, RP11-287D1.3, RP11-287F9.1, RP11-287J9.1, RP11-288C17.1, RP11-288C17.3, RP11-288D15.1, RP11-288E14.2, RP11-288G3.3, RP11-288G3.4, RP11-288H12.3, RP11-288K12.1, RP11-289A15.1, RP11-289E15.1, RP11-289I10.2, RP11-289I10.3, RP11-289K10.1, RP11-28B23.1, RP11-28O3.1, RP11-28P17.3, RP11-290D2.5, RP11-290H9.2, RP11-290I21.2, RP11-290L1.4, RP11-290L1.6,
RP11-290L1.7, RP11-290L7.3, RP11-290L7.5, RP11-290O12.1, RP11-290P14.2, RP11-291C6.1, RP11-291H24.1, RP11-291L19.1, RP11-291L22.9, RP11-291O7.1, RP11-292B8.2, RP11-292I17.1, RP11-292K15.1, RP11-292K15.2, RP11-293A21.2, RP11-293B20.2, RP11-293B7.1, RP11-293D9.2, RP11-293F5.8, RP11-293G6__B.8, RP11-293I14.2, RP11-293K19.1, RP11-294C11.1, RP11-294C11.10, RP11-294C11.11,
RP11-294C11.3
